Doxepin Metabolism Pathway
Homo sapiens, PathWhiz, Enrichment Map gene sets

Identifier: PW000617

Genes (5):
- CYP1A2 (cytochrome P450 family 1 subfamily A member 2)
- CYP2C19 (cytochrome P450 family 2 subfamily C member 19)
- CYP2C9 (cytochrome P450 family 2 subfamily C member 9)
- CYP2D6 (cytochrome P450 family 2 subfamily D member 6 (gene/pseudogene))
- CYP3A4 (cytochrome P450 family 3 subfamily A member 4)
